Organism: Homo sapiens
Source: HGNC gene groups

Members (15):
ADNP, ADNP2, HOMEZ, TSHZ1, TSHZ2, TSHZ3, ZEB1, ZEB2, ZEB2P1, ZFHX2, ZFHX3, ZFHX4, ZHX1, ZHX2, ZHX3

Gene group: ZF class homeoboxes and pseudogenes
References: PMID:17963489.
Identifier: HGNC group 529
Parent terms: subgroup of Homeoboxes
